# eukaryotic translation initiation factor 3 complex

Organism: Xenopus laevis
Source: Gene Ontology annotations
Aspect: cellular component
Evidence codes: IEA electronic annotation; ISS sequence or structural similarity

A complex of several polypeptides that plays at least two important roles in protein synthesis: First, eIF3 binds to the 40S ribosome and facilitates loading of the Met-tRNA/eIF2.GTP ternary complex to form the 43S preinitiation complex. Subsequently, eIF3 apparently assists eIF4 in recruiting mRNAs to the 43S complex. The eIF3 complex contains five conserved core subunits, and may contain several additional proteins; the non-core subunits are thought to mediate association of the complex with specific sets of mRNAs.

Genes annotated directly: part of, IEA (11):
- eif3m.S (eukaryotic translation initiation factor 3 subunit M S homeolog)
- eif3j.L (eukaryotic translation initiation factor 3 subunit J L homeolog)
- eif3b.S (eukaryotic translation initiation factor 3 subunit B S homeolog)
- eif3k.S (eukaryotic translation initiation factor 3 subunit K S homeolog)
- eif3m.L (eukaryotic translation initiation factor 3 subunit M L homeolog)
- eif3c.S (eukaryotic translation initiation factor 3 subunit C S homeolog)
- eif3i.S (eukaryotic translation initiation factor 3 subunit I S homeolog)
- eif3l.S (eukaryotic translation initiation factor 3 subunit L S homeolog)
- eif3a.L (eukaryotic translation initiation factor 3 subunit A L homeolog)
- eif3h.L (eukaryotic translation initiation factor 3 subunit H L homeolog)
- eif3f.S (eukaryotic translation initiation factor 3 subunit F S homeolog)

Genes annotated directly: part of, IEA; ISS (13):
- eif3a.S (eukaryotic translation initiation factor 3 subunit A S homeolog)
- eif3b.L (eukaryotic translation initiation factor 3 subunit B L homeolog)
- eif3c.L (eukaryotic translation initiation factor 3 subunit C L homeolog)
- eif3d.S (eukaryotic translation initiation factor 3 subunit D S homeolog)
- eif3e.L (eukaryotic translation initiation factor 3 subunit E L homeolog)
- eif3e.S (eukaryotic translation initiation factor 3 subunit E S homeolog)
- eif3g.L (eukaryotic translation initiation factor 3 subunit G L homeolog)
- eif3g.S (eukaryotic translation initiation factor 3 subunit G S homeolog)
- eif3h.S (eukaryotic translation initiation factor 3 subunit H S homeolog)
- eif3i.L (eukaryotic translation initiation factor 3 subunit I L homeolog)
- eif3j.S (eukaryotic translation initiation factor 3 subunit J S homeolog)
- eif3k.L (eukaryotic translation initiation factor 3 subunit K L homeolog)
- eif3l.L (eukaryotic translation initiation factor 3 subunit L L homeolog)

Identifier: GO:0005852
Synonyms: eIF-3; eIF3
Parent terms: is a protein-containing complex; part of cytoplasm
Child terms with annotated genes: eukaryotic translation initiation factor 3 complex, eIF3e (2); eukaryotic translation initiation factor 3 complex, eIF3m (2)
